GO term: homocitrate synthase activity
Species: Candida tropicalis MYA-3404
Database: Gene Ontology annotations
Description: Catalysis of the reaction: 2-oxoglutarate + acetyl-CoA + H2O = CoA + H+ + homocitrate.
Identifier: GO:0004410
Parent terms: is a acyltransferase activity, acyl groups converted into alkyl on transfer
Aspect: molecular function
Evidence codes: IEA electronic annotation

Genes annotated directly (2):
- LYS22 (Lys22p): enables, IEA
- LYS21 (homocitrate synthase): enables, IEA
